Regulator: Cux1 (cut-like homeobox 1)
Species: Mus musculus
Database: RegNetwork

Targets (3):
Arhgef1, Sharpin, Sox2
